Factor: REB1 (DNA-binding protein REB1)
Organism: Saccharomyces cerevisiae
Source: ChIP-Atlas target genes
Method: ChIP-seq peaks within 1 kb of the transcription start site, averaged over public experiments; at most 1,000 genes are listed

Genes ranked by mean peak score (1000):
YFL068W, YER190C-B, YRF1-8, YRF1-7, YRF1-6, YRF1-5, YRF1-3, YRF1-1, YPR202W, YML133C, YHL049C, YFL064C, YER189W, YBL111C, YHR218W, YTM1, FSF1, RPL24B, NAT2, IDI1, HOS3, CIS3, HSH49, YRF1-2, VPS13,
RUB1, RPS27A, YNL115C, RPC19, DBP2, RPL36B, PSD1, FMP41, SEC61, CSR1, KRI1, TIM23, RPL40A, MLP2, GRR1, WHI4, PIB1, YLL066W-B, YIL108W, SEC24, RRT15, YCR108C, SPC24, SHH3, MRPS17,
GCV2, HOG1, PRP5, ABD1, YAP1802, MPC3, PRP22, PRE1, YKE4, VMA10, TIM44, MSC7, BCD1, GFA1, TPM1, NIS1, EPL1, BUD27, RPL15B, PEP7, BPH1, SHP1, CMC2, MYO2, FRT1,
TAT2, DIS3, YCL042W, PDI1, GLK1, SCJ1, MPS3, BBC1, SDH1, AVT3, YBR219C, PYC2, CAC2, MMS2, MF(ALPHA)2, MLS1, DCP2, NUT1, TKL1, YNR077C, STE18, MPH1, AIM21, YDL007C-A, RPT2,
SNT309, MRPL51, SDP1, HOS4, PUS1, NIP7, TUB4, SMX3, SEC23, DPM1, ATP4, RPL42A, CBK1, RPT5, RPO31, RPA14, MND1, HOM2, GTS1, CPR1, DSC3, TOP1, RPB11, DOC1, CSE1,
YIP4, EMP24, RPS14A, NPC2, MRP10, NVJ2, ASR1, RTP1, ADD37, RRN6, FMT1, CLB2, PRM1, ERG24, NMD3, SEC4, DIM1, ACM1, SPB1, RDT1, PRE4, GLN1, MET1, BET3, YOR186W,
TUF1, VMA16, MFB1, GTB1, SSO2, TCO89, NUP116, CSM3, YER039C-A, HVG1, GLN3, YNR014W, PHO91, SUN4, RPL9B, BFR1, COX14, CLB3, ACC1, UBA3, ISA2, RPS29A, SCM3, RPO21, PAR32,
DLD1, NUP157, MAM1, TEF4, RRP14, SNF11, IPT1, ADE2, IRC23, NST1, YET2, SUB1, SED4, ATG15, TIM17, URK1, PRP2, PSR1, DRS1, COX17, YOL166W-A, KGD1, FPT1, PRY2, FZO1,
DTR1, PGC1, HRR25, CKI1, ADK1, RSM18, JHD1, RPB2, SUP45, TDA1, HAS1, RHO2, YMR265C, RSN1, SNC1, GIP4, YBL036C, YPT6, VPS63, TMA7, KRE5, ALA1, CDC11, LSM5, FTR1,
PRE3, OST1, ASI3, MRPL10, YML119W, NDI1, YLR159C-A, YLR157C-C, YLR156C-A, YLR154C-H, UBC8, UBC6, UBC5, UBC4, VMA3, RPL16B, RPL16A, RPL11B, MRP13, YGR079W, PEX8, PAC10, YLR162W, REG1, ZRG17,
MBF1, ERG25, BUD7, ELO1, CDC6, SMP3, MRPL23, RPN5, NOP14, SEC8, USE1, ISD11, MYG1, COG3, RKM4, SRP21, DGR2, HAP2, YEH1, PUF3, PFY1, SFK1, ASK1, YLL066C, NOP16,
PGA1, IGO1, ASI2, URA6, PAN3, CRM1, YDL186W, PPH22, RPD3, HDA3, HES1, DFR1, YOR394C-A, TUB3, CCT7, SIN3, RTF1, PUP1, PET123, CCL1, ATH1, ARL1, ARF3, SAC7, YCK1,
SPL2, SBH1, YLR462W, YEL075C, OKP1, UBR1, YMR001C-A, MIX17, CDC5, YAP1, ERG6, YPT7, RPN2, YGR266W, TOA2, MPE1, MES1, RPT1, NUP53, SIP5, TDA9, ATP18, SMT3, SDH7, GNP1,
STE23, ECM19, CCW14, SEC17, PIN4, CSR2, APL4, YLR161W, YLR159W, YLR156W, UBS1, NOP15, CYB5, YPR203W, YFL065C, PRE9, PAC1, YET3, BDF2, FSH2, YIF1, POL2, IFH1, GID11, STM1,
CHP1, RMT2, PKH3, REB1, YBL044W, ECM13, COR1, HMO1, ARG82, ENP2, EMC6, ARF2, ARF1, PRP43, COQ8, CDC50, RAS1, CRC1, RVB1, HST4, RGI1, MOT2, TAF2, GOS1, ECM29,
SLM1, PMT7, PHM8, ARB1, RGM1, YPR158C-C, YPL257W-B, YPL257W-A, YOL103W-B, YOL103W-A, YML040W, YML039W, YLR256W-A, YLR227W-A, YLR157C-B, YLR157C-A, YJR028W, YJR027W, YJR026W, YGR038C-A, YGR027W-A, YER138C, YER137C-A, YDR365W-A, YDR261C-C,
VPS71, KAR9, GPI13, FRA1, YPL077C, NAF1, ESBP6, TIF3, MMS1, PET111, VMA5, RSM10, HST3, AHC1, GPI12, CAT8, SGF73, YUH1, YJR098C, SNU13, UPS2, DPH5, APS1, VAC8, YCR095W-A,
OCA4, NHP2, GLE1, CWC2, RPL41A, TRZ1, MTD1, LDB18, COF1, PSK1, LDS1, CYR1, CTK2, MDJ1, HSP12, SPG1, MIC26, NFS1, RPB9, MNP1, YIP5, AIM14, ERG5, YCR043C, THO1,
GPP2, YHR022C-A, RAT1, MYO1, MCA1, LIP5, NUP188, TOM1, PHB2, PHB1, NAS6, SML1, NTE1, HUG1, YNL190W, VPS68, PCL2, RNA15, DST1, SFM1, YRB2, SNP1, ARC15, ENT1, CDC9,
VMA8, YLL067C, QDR2, PRT1, SPO20, COX13, HIS5, ERV29, PCS60, ARP2, YIP1, RBG2, SNA3, DAS1, PTI1, MET5, IML1, MRPL22, SHS1, GCS1, LEO1, RPN12, RET2, FRE6, YAR1,
SUI3, GRX5, PDA1, BMH1, CBC2, GCD11, UBC1, SRL1, RAD6, ENV9, KRS1, EHD3, PFK26, MOB1, PLB3, HTZ1, POP1, ADE12, YKR015C, MIC60, IMP4, TOS6, RPL18B, VMA13, UFE1,
CDC21, COS3, COS2, SPE2, GAL11, YRB1, YDR003W-A, RCR2, VPS62, RRN11, CAT2, OST4, YPR148C, NCE102, YPK9, SNF2, SOG2, PCL1, YML053C, SUR7, YOR1, PXR1, PKH2, IZH4, RPR2,
GAT4, SWC4, CUL3, SPP2, HSC82, TOR2, RSF2, YOR302W, CPA1, CDA2, SEC59, STE5, ARX1, SPT20, PEX11, YHS7, ANS1, SPT7, PDX3, YNL184C, MRPL19, YHC1, ECM38, AQR1, HFA1,
ERG12, POX1, CHC1, WHI3, UMP1, SWD3, SMY2, YER188C-A, MRP8, YEL023C, GEA2, YLR358C, ADE13, PMR1, CUP2, GOT1, SWR1, RQC1, CFT2, AVL9, RPL36A, CMC4, YGR054W, SPG4, ILV2,
RPN3, PRE10, PEX14, PDE1, GDA1, CDC53, YPQ1, ILS1, SEC20, LCD1, YJL077W-B, YJL077W-A, NET1, ICS3, THR1, YCH1, POT1, PCT1, BNR1, ADE3, SAN1, SLM4, BFR2, ATP5, MYO4,
MEX67, FRT2, SHR3, NOP6, SIT4, PPX1, YBR090C, TOR1, TIM12, ARP3, RHO3, YHR022C, YPT1, ACT1, URE2, TPO3, TDA6, STP2, SWI4, LSM4, SHE3, CCZ1, RNR1, DIP2, DCN1,
URC2, SKP1, NAB3, COA2, VPS30, SRX1, SLM3, MEI5, MDH1, DBP10, CYT2, YHL048C-A, SAP190, YBR053C, NIC96, LOC1, TUB1, AAT2, SAS3, HEM1, COX20, MDM35, DEF1, NOC4, ASN1,
SIS1, LST8, PWP1, NMT1, ORM1, ACB1, NIT3, NIT2, GDH2, COS5, FIG2, SPC25, ISC1, AFG3, COS7, BLM10, IMH1, PDC1, YBR096W, SEC9, RXT2, NMA2, TWF1, TPI1, PRY3,
GLC8, ELP6, CDC42, SLZ1, PPE1, YHP1, PPN1, YOR072W-B, SGO1, RSC58, KAP104, CDC33, TAF5, KTR4, SKI7, RTS2, BUD21, TRM11, HRP1, GAT1, FRS2, YKR075C, SUB2, ISA1, PMT6,
LGE1, LEE1, UBC9, MAK21, PRM5, VIR1, PNC1, GIS3, SAM35, KSP1, PEX4, CAF130, MVP1, AIM34, SFP1, PUT4, DUS3, CIN1, DAD1, YJL043W, GYP6, NRG2, ECM2, YFR018C, FAB1,
POP2, CSL4, SFB2, ALG11, SDS23, PSY4, OLE1, EDE1, XKS1, SKI6, ARO8, YHL015W-A, RPS20, DUR3, TAM41, RME1, BRR6, DID2, DAL80, MLP1, ECM4, COS111, PAU19, SPC98, PMA2,
EGD1, YER175W-A, ECM32, PAN6, NDC80, TOM5, SPN1, MSS18, NOP8, CTR9, IRC22, SPA2, HIF1, STH1, RRT14, PDR16, REG2, YPC1, YBR182C-A, SMP1, YGR026W, THG1, SIP4, DPB11, CDC60,
BEM4, KTI12, NQM1, SPC110, GIR2, CTH1, CCW12, SUI2, YBL029C-A, PET9, RBL2, PSF3, PNT1, MET6, IES5, RRP40, RIB4, PST2, FAS2, ROT2, OM14, MSC6, TUB2, PGK1, ADP1,
UFD4, MRT4, CFD1, MET13, ARO9, YMR206W, PFK2, SDT1, AIM29, YJL107C, IME2, DBP5, OAF3, LAS1, SRB6, NAN1, HHO1, DUT1, RSC1, RSC3, CPR5, RPL33A, RAD51, PUP3, DMC1,
PPM2, BUR6, YOL024W, IFM1, IBA57, SUI1, SLA2, CWC25, ESL1, PCA1, YPS7, SED5, AIR2, PUF6, SPG5, SGS1, SGF11, YJL225C, YIL177C, CWH43, YDL085C-A, TAF8, NDE2, DAT1, YMR187C,
LSM1, HCA4, BMH2, MAD1, STB4, PHO84, GTR1, TUL1, SMD2, PDP3, YSY6, TOS1, EXO5, RIM20, CAF20, YDL086W, LUC7, TRM1, KIN1, DPB4, MSI1, GCR2, ECM33, VRG4, TAF12,
MKC7, AAC1, MRPL9, ACL1, YCR050C, RSC6, TPA1, YIM1, UME6, MSS4, IRC8, BNI1, IES4, FPR2, SPO16, RTT107, YGL006W-A, PMC1, YDR476C, SNF1, UBP8, YHR140W, YER186C, RPL42B, ILV5,
HMT1, ATG33, YSH1, YPL152W-A, SBH2, RRD2, RAD53, GPA2, SRM1, UPA2, PHM7, ADH1, DSD1, TFA2, RDS3, MED2, ATP16, NPR2, CAN1, YML083C, YML082W, CAR1, RPL43A, RPL37A, PUF2,
FYV8, CRP1, RRP36, NRT1, TAO3, MET18, YGL140C, FLC3, SRL2, YKL063C, OYE3, DAP1, HIS1, GPB1, STU1, NDL1, HAP1, NYV1, HAL9, RPS4B, MNL1, TDA5, NAM8, GPB2, CLG1,
BLS1, KAE1, GAP1, MNN11, GON7, ATG36, GLO2, TRK2, NAP1, FMP46, NOT5, CDC27, DNF3, CBP3, ZRG8, YER034W, EDC2, TOK1, SRS2, RPN6, PMT1, TIF34, TMA19, NUP120, KRE33
